# Antigen-presenting cell, Ovary, Ovarian Cancer

Organism: Homo sapiens
Source: CellMarker 2.0
Tissue: Ovary
Condition: Ovarian Cancer

Marker genes (2):
- CD1C (CD1c molecule): experiment (PMID 32193378)
- CD207 (CD207 molecule): experiment (PMID 32193378)

Cell Ontology: CL:0000145
Papers: Immunogenomic profiling determines responses to combined PARP and PD-1 inhibition in ovarian cancer. Nature communications 2020 (PMID 32193378)
